# phosphatidylserine binding

Organism: Macaca mulatta
Source: Gene Ontology annotations
Aspect: molecular function
Evidence codes: IBA biological aspect of ancestor; IEA electronic annotation; ISS sequence or structural similarity

Binding to phosphatidylserine, a class of glycophospholipids in which a phosphatidyl group is esterified to the hydroxyl group of L-serine.

Genes annotated directly (3):
- GAS6 (growth arrest specific 6): enables, IEA; ISS
- GSDMD (gasdermin D): enables, IEA; IBA
- RPE65 (retinoid isomerohydrolase RPE65): enables, ISS

Genes annotated directly: enables, IEA (23):
- FCHO2 (FCH and mu domain containing endocytic adaptor 2)
- OSBPL8 (oxysterol binding protein like 8)
- GRAMD1B (GRAM domain containing 1B)
- SYT9 (synaptotagmin 9)
- APPL2 (adaptor protein, phosphotyrosine interacting with PH domain and leucine zipper 2)
- SYT5 (synaptotagmin 5)
- RS1 (retinoschisin 1)
- TLN1 (talin 1)
- C1QC (complement C1q C chain)
- APPL1 (adaptor protein, phosphotyrosine interacting with PH domain and leucine zipper 1)
- THBS1 (thrombospondin 1)
- MARK1 (microtubule affinity regulating kinase 1)
- MME (membrane metalloendopeptidase)
- CAVIN2 (caveolae associated protein 2)
- OSBPL10 (oxysterol binding protein like 10)
- SMPD3 (sphingomyelin phosphodiesterase 3)
- CD300A (CD300a molecule)
- TREM2 (triggering receptor expressed on myeloid cells 2)
- JPH2 (junctophilin 2)
- ADGRB1 (adhesion G protein-coupled receptor B1)
- AXL (AXL receptor tyrosine kinase)
- SCARB2 (scavenger receptor class B member 2)
- OSBPL5 (oxysterol binding protein like 5)

Genes annotated directly: enables, IBA; IEA (5):
ANXA13, ANXA9, MFGE8, PLEKHN1, TIMD4

Genes annotated directly: enables, IBA (13):
A0A5F8A5R9, ANXA6, ANXA3, LOC694628, ANXA4, GSDMA, ANXA10, ANXA1, ANXA7, GAP43, GSDMC, ANXA5, ANXA11

Identifier: GO:0001786
Parent terms: is a phospholipid binding; is a anion binding; is a modified amino acid binding
